Organism: Homo sapiens
Source: DisGeNET, all sources
Class: Disease or Syndrome

Score 0.1 to 0.3 (2):
GPNMB COL18A1

Score below 0.1, mostly text-mined (16):
SLC26A4, ALDH7A1, PTGDS, LOXL1, ABO, BCHE, CD38, HTC2, PLXNA2, PMEL, TGFB1, TYRP1, GPDS1, SLC13A2, PPP1R2C, SLC13A5

Disease: Pigment dispersion syndrome (disorder)
UMLS: C1271398
